Organism: Mus musculus
Source: Gene Ontology annotations
Aspect: biological process
Evidence codes: IDA direct assay; IMP mutant phenotype

Genes annotated directly (1):
- Mir301 (microRNA 301): acts upstream of or within, IMP PMID:22517757

Shown not to apply (2):
- Ccl20 (C-C motif chemokine ligand 20): involved in, IDA PMID:19050256
- Ccr6 (C-C motif chemokine receptor 6): involved in, IMP PMID:19050256

Further genes annotated to more specific terms (27):
- Jak3 (Janus kinase 3)
- Malt1 (MALT1 paracaspase)
- Brd2 (bromodomain containing 2)
- Opa1 (OPA1, mitochondrial dynamin like GTPase)
- Il2 (interleukin 2)
- Il23a (interleukin 23, alpha subunit p19)
- Rc3h2 (ring finger and CCCH-type zinc finger domains 2)
- Pf4 (platelet factor 4)
- Cd69 (CD69 antigen)
- Foxp3 (forkhead box P3)
- Ascl2 (achaete-scute family bHLH transcription factor 2)
- Mir326 (microRNA 326)
- Brd4 (bromodomain containing 4)
- Rc3h1 (RING CCCH (C3H) domains 1)
- Zbtb7b (zinc finger and BTB domain containing 7B)
- Smad7 (SMAD family member 7)
- Nfkbid (nuclear factor of kappa light polypeptide gene enhancer in B cells inhibitor, delta)
- Tbx21 (T-box 21)
- Nlrp3 (NLR family, pyrin domain containing 3)
- Ep300 (E1A binding protein p300)
- Loxl3 (lysyl oxidase-like 3)
- Zc3h12a (zinc finger CCCH type containing 12A)
- Tnfsf18 (tumor necrosis factor (ligand) superfamily, member 18)
- Stat5a (signal transducer and activator of transcription 5A)
- Il4 (interleukin 4)
- Nfkbiz (nuclear factor of kappa light polypeptide gene enhancer in B cells inhibitor, zeta)
- Lgals1 (lectin, galactose binding, soluble 1)

GO term: regulation of T-helper 17 cell differentiation
Any process that modulates the frequency, rate or extent of T-helper 17 cell differentiation.
Identifier: GO:2000319
Parent terms: is a regulation of immune effector process; is a regulation of T-helper cell differentiation; is a regulation of T-helper 17 type immune response
Regulates: regulates T-helper 17 cell differentiation
Child terms with annotated genes: negative regulation of T-helper 17 cell differentiation (17); positive regulation of T-helper 17 cell differentiation (10); regulation of T-helper 17 cell lineage commitment (12)
